Organism: Homo sapiens
Source: DSigDB
Evidence: kinase inhibitor profiling, Roche panel

Targets (8):
- AURKA (aurora kinase A): Ki 12.5893 nM
- AURKB (aurora kinase B): Ki 10.0 nM
- FER (FER tyrosine kinase): Ki 10.0 nM
- FES (FES proto-oncogene, tyrosine kinase): Ki 10.0 nM
- GSK3A (glycogen synthase kinase 3 alpha): Ki 7.94328 nM
- GSK3B (glycogen synthase kinase 3 beta): Ki 12.5893 nM
- MAPK8 (mitogen-activated protein kinase 8): Ki 3.98107 nM
- MAPK9 (mitogen-activated protein kinase 9): Ki 3.98107 nM

Compound: 4-anilinopyrimidine 8c
